Disease: intestinal dysmotility syndrome
Species: Homo sapiens
Database: GenCC gene-disease validity submissions
Identifier: MONDO:0859289

Genes (1):
- ANO1 (anoctamin 1): limited (autosomal recessive, Labcorp Genetics (formerly Invitae)) PMID:32487539; limited (autosomal recessive, G2P) PMID:32487539; moderate (autosomal recessive, PanelApp Australia) PMID:32487539; moderate (autosomal recessive, LiferaOmics) PMID:32487539 PMID:37200714
